GO term: positive regulation of protein oligomerization
Species: Mus musculus
Database: Gene Ontology annotations
Description: Any process that activates or increases the frequency, rate or extent of protein oligomerization.
Identifier: GO:0032461
Synonyms: up regulation of protein oligomerization; up-regulation of protein oligomerization; upregulation of protein oligomerization
Parent terms: is a positive regulation of protein-containing complex assembly; is a regulation of protein oligomerization
Regulates: positively regulates protein complex oligomerization
Child terms with annotated genes: positive regulation of protein homooligomerization (1)
Aspect: biological process
Evidence codes: IEA electronic annotation; IMP mutant phenotype; ISO sequence orthology; ISS sequence or structural similarity

Genes annotated directly (4):
- Hdac6 (histone deacetylase 6): involved in, IMP PMID:23962722; IEA; ISO
- Isg15 (ISG15 ubiquitin-like modifier): involved in, ISS; IEA; ISO
- Trim65 (tripartite motif-containing 65): acts upstream of or within, IMP (has input Ifih1) PMID:28031478 | involved in, IEA
- Zdhhc1 (zinc finger, DHHC domain containing 1): involved in, IMP PMID:25299331

Further genes annotated to more specific terms (1):
Abca3
